GO term: programmed cell death involved in cell development
Species: Arabidopsis thaliana
Database: Gene Ontology annotations
Description: The activation of endogenous cellular processes that result in the death of a cell as part of its development.
Identifier: GO:0010623
Parent terms: is a programmed cell death; is a cellular developmental process; part of cell development
Child terms with annotated genes: synergid death (5)
Aspect: biological process
Evidence codes: IEA electronic annotation; IEP expression pattern; IMP mutant phenotype

Genes annotated directly (7):
- AT1G72290 (Kunitz family trypsin and protease inhibitor protein): involved in, IMP PMID:26160583
- CEP1 (Cysteine proteinases superfamily protein): acts upstream of or within, IMP PMID:25035401
- RABG3B (RAB GTPase homolog G3B): acts upstream of or within, IMP PMID:20659276
- SAG12 (senescence-associated gene 12): involved in, IEP PMID:10380810
- XBCP3 (xylem bark cysteine peptidase 3): involved in, IEA
- XCP1 (xylem cysteine peptidase 1): acts upstream of or within, IMP PMID:18573193 | involved in, IEA
- XCP2 (xylem cysteine peptidase 2): acts upstream of or within, IMP PMID:18573193 | involved in, IEA

Further genes annotated to more specific terms (5):
AGP4 AT5G60140 GFA2 LRE VDD
